Organism: Dictyostelium discoideum
Source: Gene Ontology annotations
Aspect: biological process
Evidence codes: ISS sequence or structural similarity

Genes annotated directly (1):
- aatA (aspartate aminotransferase): acts upstream of or within, ISS

GO term: L-aspartate catabolic process
The chemical reactions and pathways resulting in the breakdown of L-aspartate.
Identifier: GO:0006533
Synonyms: aspartate breakdown; aspartate catabolism; aspartate degradation
Parent terms: is a aspartate metabolic process; is a amino acid catabolic process; is a dicarboxylic acid catabolic process; is a proteinogenic amino acid catabolic process
